# DNA integration

Organism: Aspergillus nidulans FGSC A4
Source: Gene Ontology annotations
Aspect: biological process
Evidence codes: IEA electronic annotation

The process in which a DNA segment is incorporated into another, usually larger, DNA molecule such as a chromosome.

Genes annotated directly: involved in, IEA (15):
- ANIA_02616 (uncharacterized protein)
- ANIA_02635 (uncharacterized protein)
- ANIA_02670 (uncharacterized protein)
- ANIA_02713 (uncharacterized protein)
- ANIA_03471 (uncharacterized protein)
- ANIA_03546 (uncharacterized protein)
- ANIA_04289 (uncharacterized protein)
- ANIA_05227 (GAG-pre-integrase domain-containing protein)
- ANIA_05253 (uncharacterized protein)
- ANIA_05471 (uncharacterized protein)
- ANIA_06966 (uncharacterized protein)
- ANIA_10256 (uncharacterized protein)
- ANIA_10632 (uncharacterized protein)
- ANIA_10649 (uncharacterized protein)
- ANIA_10846 (uncharacterized protein)

Identifier: GO:0015074
Parent terms: is a DNA metabolic process
